NCI126224
Homo sapiens, Probes & Drugs

Targets (6):
- AMPC: biochemical pActivity 6.2
- MAPT (microtubule associated protein tau): biochemical pActivity 4.53
- TLR4 (toll like receptor 4): cellular pActivity 6.38
- RORC (RAR related orphan receptor C): biochemical pActivity 4.75
- NPSR1 (neuropeptide S receptor 1): biochemical pActivity 5.1
- TGR: biochemical pActivity 5.15
